Gene list: hsa-miR-654-5p
Species: Homo sapiens
Database: Harmonizome dataset TargetScan Predicted Nonconserved microRNA Targets
Link: http://www.targetscan.org/cgi-bin/targetscan/vert_70/targetscan.cgi?mirg=hsa-miR-654-5p
Set type: microRNA
Association: target gene-microRNA associations predicted using nonconserved miRNA seed sequences
Measurement: association by computational motif search

Genes (630):
DDX17, SH2D1B, NDUFA10, TRIM67, B4GALT4, OR10W1, SHOX, NOTCH4, PELI3, NFE2L1, CEACAM8, INPP5B, CNPY4, SUB1, LHX8, GEM, C2CD3, ABCB8, SLC47A1, TMEM11, WFDC8, GRIPAP1, ING1, NODAL, CD2,
NUTM1, RLIM, GPR17, AMPD2, GSDMD, RUSF1, FLT4, PCDHB9, PQBP1, DGKE, ZNF124, KRTAP4-7, HAX1, GPR171, SERPINE1, GRIN2A, AKT3, CPLX4, ARC, CAMK2A, TPM2, IGF2BP3, PTRH1, MYT1, ASB16,
DYNLL2, CHEK1, NOL9, CSH1, PEBP4, CNOT4, PNMA5, KIF21A, CABP2, LY6G5C, RANBP10, SLC28A1, KCTD11, GH1, TYK2, SPECC1, HSPB2, PDIA6, DOCK8-AS1, IL4R, DNAAF5, SLCO3A1, BMP1, TNN, CKB,
PPP6R3, HPS1, GDF5, HLA-G, GPR132, UNC5CL, CSHL1, TCOF1, ARAF, TRIM9, TRIM5, SMARCC1, CSNK2A2, USH1G, GSG1, ATG2A, INO80E, KIF21B, ZNF385B, TPRG1, MAPK14, SRM, ZNF793, GJA4, PCARE,
CDT1, NRAP, CRABP2, CCDC74B, LYRM9, EDAR, LCN8, RCOR2, PDE4B, HDAC7, DOK3, TMT1A, SCGB1A1, ADAP2, CCDC74A, PDE6G, MUC12, ACACA, NECAB2, GUCA2B, ADAMTS7, PYGB, ZBTB7C, MAP3K1, PSMD9,
CXADR, SH2D7, LHX6, AP4S1, HOOK3, KRT16, TMEM140, NELFB, RHOA, GLE1, SYT2, PRR14L, LOXL3, TEX261, LIMD2, ZNF93, SOST, DIPK2B, SETD1A, BSPRY, SLC5A5, PHF12, TRPM2, ELMO1, MGAT3,
FGF18, RBBP8NL, DHX58, EHD2, ZHX3, ACBD4, RNPEPL1, COL4A3, HMGA1, PCYOX1L, SIRT5, NOL3, LYSMD1, ZNF506, UQCC6, VDR, HOXD9, PARS2, LINC02909, PPM1M, SH3PXD2B, LZTS1, ZNF598, POLR3H, ABTB2,
TMEM178B, SH3D19, LRP8, EEIG1, ATL2, TBX3, FADS6, MEAF6, DERL3, RAB1B, CISD1, FGFR1, ATXN7L1, CDK9, FGF19, KHK, GTF2E1, POLR1G, CCDC69, MAP3K9, RHBDL1, RTL4, CAMK1G, LMOD1, ANO6,
CYB5R3, TRIL, CRTC1, PAX1, PGAM5, PKP2, CTNS, SLX4, PLEKHM2, IL17REL, EMX1, NHERF2, ULK2, TTBK1, CKM, ACSF3, RHBDF2, MAP2K7, TOX2, PRND, POU2F3, TRIM26, BCKDHB, RNH1, MAST3,
UBXN2B, MTUS2, SERPINB8, SKI, PEX26, TMEM129, FBXO44, FAM8A1, ITPRIP, PTDSS2, FBXO46, SLC43A2, ANKS1A, SYNDIG1L, LHPP, ZFYVE1, PCDHB11, ZNF493, YJU2B, RAVER1, LRCH4, CLN6, KCNAB3, PDLIM2, SLC37A1,
BICD2, PLA2G5, GPR88, CACNA2D2, DELE1, CDC6, TMCO4, SCAMP4, ZFYVE28, RALGPS1, ACOT11, GNPTAB, RNF4, PPT2, WASF2, RAB3A, ERGIC1, YKT6, ZBTB42, DTX3L, APPBP2, CRX, LCK, ZBTB3, UNC119B,
PPP1R17, PDE6B, HPD, AFF3, PRDM7, GLYR1, CLIP2, RPIA, MRPL12, ATRN, MRPL49, PDGFRB, KLHL7, SEPTIN9, COPS6, CTDSP1, CTCF, TRIM54, RBM43, NFYC, ADD1, CCNDBP1, PGAP6, TSPAN3, ZSCAN2,
ACACB, TXLNG, LETM2, DYNC1LI2, RNF8, NICN1, LRRC18, ZNF709, TRPC6, PPP1R1B, TYSND1, THNSL2, HLA-DQB2, ZNF875, FAM193A, PPIA, NPNT, LPCAT2, SIKE1, ZNF787, NACC1, GLRX3, CYP4A11, ZNF490, MBD1,
BMP2, PGPEP1, ZNF202, OSBPL10, NR2E3, FOXA3, MASP2, USP37, ZNF213, NUP188, SPATA16, EGFR, JRK, KLF15, SMARCE1, NDUFA11, GRHL2, CILP, CEP41, VMAC, ISM1, CD276, BCL7A, SH2B3, SYDE2,
DCANP1, CD40LG, BBX, STMN1, TMEM119, SYNJ1, SOX10, PKP1, ARHGDIA, TYROBP, TNFSF15, GREB1, WNT3A, STK40, CABP4, KIRREL2, PRDM6, WIPI2, BCL9L, GPC1, ENDOV, RAB21, JHY, AP3S1, USP13,
DNAJC24, PAQR8, SMG5, CSDC2, CLCN6, PBX1, NATD1, BCL9, CHRNA9, SFRP2, TMEM50A, PTGER3, FAM20A, RPL27A, CYP4F22, FBXO4, FLNB, PPM1H, C11orf21, ATF7IP2, MSL3, TRMT44, SEPTIN3, CASP10, CFAP73,
MASP1, CLEC2L, LRRN4CL, REXO1L1P, COBL, CCDC40, IL19, HYOU1, TAB1, GOLGA3, PCBP3, STAB2, SLC6A17, WSCD1, PTPN23, C15orf40, MPPED2, ICMT, HHLA2, DCTN3, RTCB, MIR1-1HG, HRH2, COL4A5, NR5A1,
FHIP2A, DPP9-AS1, SLC41A2, LARGE1, MAF, AVPR1B, GPLD1, GPR39, ALX3, DIRAS1, TMEM240, INKA2, MAP1A, GAS2L2, MGP, AFAP1, PFKFB2, SPATA31J1, SSTR5, PLPP3, PEA15, TMEM121B, MAPK13, NHEJ1, ANXA11,
PRRX1, WFDC2, TRIM46, ADAP1, PROP1, PPM1G, CALML3, FRMD8, GNAO1, CLSTN2, ZGPAT, KLK3, CAPN14, RAB42, GDPD4, CLTC, RGPD1, S100A11, ZWINT, LLGL1, FCHSD1, CGN, INPP5J, MMEL1, MRPS16,
ITIH4, C1QL1, ZMYM3, SLC38A4, TAFAZZIN, DGKZ, SUGP1, ENTPD5, RDH8, RECQL5, CNIH2, RASD2, ADAMTS14, BACE2, MS4A2, COL6A2, COL23A1, MLF2, MOBP, PODNL1, TRPC4AP, SERTAD2, FNDC10, PPM1F, CLEC18A,
DDX11, KCNK3, NPHP4, MRPL11, OS9, C10orf67, CYB561A3, BCL2L1, MT4, CASKIN2, CERS4, ATPAF1, ATF3, EPS8L2, AGXT, PUM2, DNAJA4, ZDHHC5, RPTOR, THEM6, UBR3, ZNF747, MED29, TRABD, FBXL6,
RTP1, SNX15, EN1, CELF6, TSPAN11, USP27X, SH3RF3, ITGA10, AFDN, TMCC3, CHST11, ZNF511, TRANK1, CLEC18B, CD1D, STAT6, CAMKV, TIAM1, ZNF823, OSGIN1, TRIP13, SPRYD4, OSBP2, SDS, BTBD2,
NNAT, ZNF527, LRRC20, CISH, PIP5K1C, KIR2DL4, IVD, KIR2DL5A, TMEM120B, DUXA, ZNF37A, PADI2, RGPD5, CLEC12B, STK32B, SERGEF, TET3, WAS, LCORL, KIR2DL5B, AIFM2, RGPD8, RGPD6, NUDCD3, NCCRP1,
ZBTB24, KIR3DL3, PIK3IP1, CLDN6, FLJ22184, IRF7, PHLDB1, COMT, SLC71A2, SUSD6, FAM185A, MAP7D3, ABI3, ZNF629, ETV3L, KIR3DS1, ITIH6, TBC1D10A, AZGP1, RFLNB, SLC16A3, TEX28, BMP8A, PAX2, MRAS,
SACK1E, RGPD4, MTFMT, RTL6, NCAPH2, HLA-B, APOL1, ZC3H4, PARN, MGLL, DUSP23, RUFY4, SCLY, TBP, SLC4A11, TMEM150A, TMEM132E-DT, THEM4, COX6B2, ZMAT2, ZNF418, SESN2, PLIN4, PMM1, ERG28,
PLAGL2, RAB40C, CDCP1, RND2, KIR3DL2
